Curated Gene Ontology annotations of one organism
Evidence codes: IDA direct assay; ISS sequence or structural similarity

cytoplasm (cellular component, GO:0005737)
- G4WW81 (Histidine kinase/HSP90-like ATPase domain-containing protein): located in, ISS (part of liver)

cytoskeleton (cellular component, GO:0005856)
- E8ZA77 (Beta-actin): located in, ISS

dense body (cellular component, GO:0097433)
- E8ZA77: located in, ISS

extracellular region (cellular component, GO:0005576)
- hamp (Hepcidin): located in, IDA PMID:11447267; located in, ISS

focal adhesion (cellular component, GO:0005925)
- E8ZA77: located in, ISS

nucleus (cellular component, GO:0005634)
- G4WW81: located in, ISS (part of liver)

plasma membrane (cellular component, GO:0005886)
- E8ZA77: located in, ISS

defense response to Gram-negative bacterium (biological process, GO:0050829)
- hamp: involved in, IDA PMID:19344770

defense response to Gram-positive bacterium (biological process, GO:0050830)
- hamp: involved in, IDA PMID:19344770

defense response to fungus (biological process, GO:0050832)
- hamp: involved in, IDA PMID:19344770

intracellular iron ion homeostasis (biological process, GO:0006879)
- hamp: involved in, IDA PMID:11447267

response to estrogen (biological process, GO:0043627)
- G4WW81: involved in, ISS (occurs in liver)

Organism: Larimichthys crocea
